# protein kinase A signaling (GO:0010737)

Organism: Mus musculus
Source: miEAA, GO Annotations indirect mature

microRNAs (38):
mmu-miR-495-3p, mmu-miR-669e-5p, mmu-miR-342-3p, mmu-miR-590-3p, mmu-miR-129-2-3p, mmu-miR-431-5p, mmu-miR-335-3p, mmu-miR-1933-3p, mmu-miR-29a-3p, mmu-miR-3097-3p, mmu-miR-17-5p, mmu-let-7b-5p, mmu-miR-105, mmu-miR-717, mmu-miR-377-3p, mmu-miR-181a-5p, mmu-miR-124-3p, mmu-miR-363-5p, mmu-miR-297a-5p, mmu-miR-1192, mmu-miR-129-1-3p, mmu-miR-677-5p, mmu-miR-149-5p, mmu-miR-501-5p, mmu-miR-133a-3p,
mmu-miR-3082-5p, mmu-miR-3064-3p, mmu-miR-3470b, mmu-miR-5107-5p, mmu-miR-669f-3p, mmu-miR-706, mmu-miR-324-3p, mmu-miR-362-5p, mmu-miR-29b-3p, mmu-miR-3071-5p, mmu-miR-3074-2-3p, mmu-miR-1912-3p, mmu-miR-669g
